# RPS10

Organism: Homo sapiens
Source: Enrichr library huMAP
Set type: proteins that physically interact with the named protein or belong to its complex
Resource: http://proteincomplexes.org/

Genes (81):
RPS19, RPL13A, NSUN2, RPS13, RPL4, RPL18, EIF1AX, MTHFD1, TUFM, RPL6, RPS20, RPL14, RPL27A, RPLP0, RPS26, RPS23, RPS12, RPS17, RPS16, HNRNPU, RPL35A, RPL15, CANX, RPL3, RPL8,
BTF3, RPS7, RPS6, SND1, ZNF622, RPL18A, RPS27A, NPM1, RPLP2, RPL27, RPL36, YBX1, RPL24, RPL7, RPS9, RPL21, RPL37A, RPL11, RPL10, PES1, SSB, RPL13, RPS15A, HNRNPC, RPL26,
RPS11, RPL9, RPL12, RPS18, RPS3, RPS3A, RPS29, RPL10A, RPL35, RACK1, RRP15, FAU, RPS5, RPS15, RPS4X, RPS25, RPL31, RPSA, RPL23A, RPL7A, RPS14, PABPC1, RPL23, DDX47, RPL39,
RPL30, TSR1, NAT10, RPL22, EIF3B, RPS8
